negative regulation of G0 to G1 transition
Rattus norvegicus, Gene Ontology annotations

A cell cycle process that stops, prevents, or reduces the rate or extent of the transition from the G0 quiescent state to the G1 phase.

Identifier: GO:0070317
Synonyms: maintenance of cell cycle quiescence; maintenance of cell quiescence; maintenance of G0 arrest; maintenance of G0 phase
Parent terms: is a negative regulation of cell cycle process; is a regulation of G0 to G1 transition
Regulates: negatively regulates G0 to G1 transition
Aspect: biological process
Evidence codes: IDA direct assay; IEA electronic annotation; ISO sequence orthology; ISS sequence or structural similarity

Genes annotated directly (4):
- Znhit1 (zinc finger, HIT-type containing 1): acts upstream of or within, ISO
- Foxo4 (forkhead box O4): involved in, IEA; ISO
- Ppp2r5b (protein phosphatase 2, regulatory subunit B', beta): acts upstream of or within, IDA PMID:19029245
- Dab2ip (DAB2 interacting protein): involved in, ISS; ISO

Genes annotated directly: involved in, ISO (6):
Mir503-2, RT1-M3-1, Mir503, Mir322-2, Dux4, Mir322
